Stage II Colorectal Cancer AJCC v7
Homo sapiens, DisGeNET, all sources

UMLS: C3146252
Class: Neoplastic Process

Score below 0.1, mostly text-mined (32):
ERBB2, GUCY2C, RET, TP53, BRAF, CASP10, CDK1, CEACAM5, DCC, EGFR, IGFBP3, KIT, KRAS, KRT17, MLH1, GADD45B, PDGFRA, PIK3CA, TCF12, TLR3, UCHL1, VEGFC, EZR, VIM, PLA2G4C,
PROM1, GAL, CCDC88A, ARB2A, HTRA3, MIR181C, MIR21
